Melatonin
Homo sapiens, Harmonizome dataset DrugBank Drug Targets

A member of the class of acetamides that is acetamide in which one of the hydrogens attached to the nitrogen atom is replaced by a 2-(5-methoxy-1H-indol-3-yl)ethyl group. It is a hormone secreted by the pineal gland in humans. (Chemical Entities of Biological Interest Ontology, CHEBI_16796)

Link: http://www.drugbank.ca/drugs/DB01065
Set type: drug
Association: protein-drug associations by manual literature curation
Measurement: association by literature curation

Genes (15):
ASMT, CALM1, CALR, CYP19A1, CYP1A1, CYP1B1, EPX, ESR1, IDO1, MPO, MTNR1A, MTNR1B, NQO2, RORB, SLC22A8
